# propagating

Organism: Homo sapiens
Source: Harmonizome dataset GeneRIF Biological Term Annotations
Set type: biological term
Association: gene-biological term associations from literature-supported statements describing functions of genes
Measurement: association by literature curation

Genes (12):
- CXCL12 (C-X-C motif chemokine ligand 12)
- LHCGR (luteinizing hormone/choriogonadotropin receptor)
- HGF (hepatocyte growth factor)
- WASF1 (WASP family member 1)
- BAX (BCL2 associated X, apoptosis regulator)
- IL21 (interleukin 21)
- OPRD1 (opioid receptor delta 1)
- BMP7 (bone morphogenetic protein 7)
- TSHR (thyroid stimulating hormone receptor)
- NCKAP1L (NCK associated protein 1 like)
- RGMB (repulsive guidance molecule BMP co-receptor b)
- KMT2A (lysine methyltransferase 2A)
